microRNA set: CEP126
Species: Homo sapiens
Database: miEAA, miRTarBase mature

microRNAs (18):
hsa-let-7b-5p, hsa-miR-129-5p, hsa-miR-1304-5p, hsa-miR-193a-5p, hsa-miR-2467-5p, hsa-miR-26a-1-3p, hsa-miR-26a-2-3p, hsa-miR-3119, hsa-miR-3188, hsa-miR-3975, hsa-miR-4505, hsa-miR-485-5p, hsa-miR-5589-5p, hsa-miR-5787, hsa-miR-6765-5p, hsa-miR-6878-3p, hsa-miR-6884-5p, hsa-miR-8055
